GO term: lysophospholipid transport
Species: Homo sapiens
Database: Gene Ontology annotations
Description: The directed movement of phospholipids into, out of or within a cell, or between cells, by means of some agent such as a transporter or pore. A lysophospholipid is a phospholipid that lacks one of its fatty acyl chains; it is an intermediate formed during digestion of dietary and biliary phospholipids.
Identifier: GO:0051977
Parent terms: is a phospholipid transport; is a carbohydrate derivative transport
Child terms with annotated genes: lysophospholipid translocation (1)
Aspect: biological process
Evidence codes: IBA biological aspect of ancestor; IDA direct assay; IEA electronic annotation; IMP mutant phenotype; ISS sequence or structural similarity

Genes annotated directly (3):
- SPNS1 (SPNS lysolipid transporter 1, lysophospholipid): involved in, IDA (has input lysophosphatidylethanolamine; has input lysophosphatidylethanolamine zwitterion) PMID:36161949; IBA; IEA
- PLA2G10 (phospholipase A2 group X): acts upstream of or within, IDA PMID:15927955
- MFSD2A (MFSD2 lysolipid transporter A, lysophospholipid): involved in, IDA (has input lysophosphatidylcholine) PMID:24828044; IMP (occurs in plasma membrane; occurs in endothelial blood brain barrier; has target start location external side of plasma membrane; has target end location cytoplasmic side of plasma membrane; causally upstream of regulation of phosphatidylcholine metabolic process) PMID:26005868; IDA PMID:36161949; ISS; 1 more
